GO term: complement activation, lectin pathway
Species: Gallus gallus
Database: Gene Ontology annotations
Description: Any process involved in the activation of any of the steps of the lectin pathway of the complement cascade which allows for the direct killing of microbes and the regulation of other immune processes.
Identifier: GO:0001867
Synonyms: complement cascade, lectin pathway
Parent terms: is a complement activation; is a innate immune response
Aspect: biological process
Evidence codes: IBA biological aspect of ancestor; IEA electronic annotation; ISS sequence or structural similarity

Genes annotated directly (5):
- MASP1 (mannan binding lectin serine peptidase 1): involved in, IBA; IEA
- COLEC11 (collectin subfamily member 11): involved in, IEA; ISS
- FCN2 (ficolin 2): involved in, IBA
- MASP2 (mannan binding lectin serine peptidase 2): involved in, IEA
- COLEC10 (collectin subfamily member 10): involved in, IEA
